# cholesterol catabolic process

Organism: Homo sapiens
Source: Gene Ontology annotations
Aspect: biological process
Evidence codes: IBA biological aspect of ancestor; IC inferred by curator; IDA direct assay; IEA electronic annotation; ISS sequence or structural similarity; TAS traceable author statement

The chemical reactions and pathways resulting in the breakdown of cholesterol, cholest-5-en-3 beta-ol, the principal sterol of vertebrates and the precursor of many steroids, including bile acids and steroid hormones.

Genes annotated directly (7):
- CYP39A1 (cytochrome P450 family 39 subfamily A member 1): involved in, IEA
- CYP27A1 (cytochrome P450 family 27 subfamily A member 1): involved in, IDA PMID:9660774; IEA
- SCARF1 (scavenger receptor class F member 1): involved in, IC PMID:9395444
- CYP46A1 (cytochrome P450 family 46 subfamily A member 1): involved in, TAS PMID:10377398; IDA PMID:14640697; IDA PMID:18621681; IDA PMID:25017465; 3 more
- AKR1D1 (aldo-keto reductase family 1 member D1): involved in, IDA PMID:7508385
- CYP7A1 (cytochrome P450 family 7 subfamily A member 1): involved in, IEA; ISS
- SNX17 (sorting nexin 17): involved in, IC PMID:12169628

Identifier: GO:0006707
Synonyms: cholesterol breakdown; cholesterol catabolism; cholesterol degradation
Parent terms: is a cholesterol metabolic process; is a sterol catabolic process; is a alcohol catabolic process
